utilization of nitrogen source: decreased (D-aspartic acid)
Saccharomyces cerevisiae S288C, Saccharomyces Genome Database phenotype annotations

Parent terms: is a utilization of nitrogen source: decreased

Genes whose perturbation gives this phenotype (1):
- SHR3 (Shr3p): unspecified, classical genetics PMID:5541525
